Gene set: pole cell development (GO:0007277)
Species: Drosophila melanogaster
Database: FlyEnrichr library GO Biological Process GeneRIF
Set type: genes linked to the term through PubMed papers that mention both

Genes (10):
Arp1, bcd, bru1, cup, Dhc64C, EndoB, Khc, osk, Pi3K92E, Rack1
